Curated Gene Ontology annotations of one organism
Evidence codes: EXP inferred from experiment

extracellular region (cellular component, GO:0005576)
- P0DW51 (Annulatin): located in, EXP PMID:34941722
- P0DW50 (Beta-campsomerin): located in, EXP PMID:34941722

Organism: Campsomeriella annulata
